fibroblast activation
Homo sapiens, miEAA, miRPathDB GO Biological process mature

microRNAs (2):
hsa-miR-34c-5p, hsa-miR-433-5p
